Organism: Mus musculus (genes given as human orthologs)
Source: Harmonizome dataset Allen Brain Atlas Adult Mouse Brain Tissue Gene Expression Profiles
Set type: tissue
Association: gene-tissue associations by differential expression of gene across tissues
Measurement: gene expression by in situ hybridization

High expression (299):
SLC44A2, LY6D, TDP1, PRC1, TRIM65, DPY19L2, PTGER3, PHIP, CIITA, DCAKD, RANBP6, NXT2, BZW1, C1QL2, CLVS2, GTSF1, RCC2, ACBD7, SPON1, NGRN, SULT6B1, FABP4, TAF1A, BCL7A, ARSJ,
EHD1, REEP2, UBALD2, MARCHF11, CYP7B1, TNF, PPIE, KLHL22, NELL1, SREK1, ACTL9, PDS5A, SACK1G, LAPTM5, MED17, ARL5B, SLC7A13, DGKI, FNIP2, NFAM1, RFX6, FBXO24, RLN1, TBC1D22A, ATXN7L2,
NUDT13, KLHL32, LYG2, NPHS1, CERS6, NSMCE4A, TAB2, TNFRSF25, SLC29A1, GPR34, KMT5A, IL1RAP, BLTP2, GNGT2, MAP3K14, VPS13C, IRAK1BP1, EZH1, WDR64, RASL10A, PABPC5, TRIM11, CYP2C9, NDUFS3, ERBIN,
SAFB2, THG1L, SBF1, TNC, SEC24D, CDC23, MIB2, CHDH, FBXO21, LRRTM4, NSF, PCDHA5, ABHD13, TUBD1, RGS16, STAG3, SORBS1, DHX35, TMEM258, ZCCHC7, POU4F3, TARDBP, IL10, NSUN7, METTL8,
GDPD4, DDX41, RSL1D1, SPOCK3, GPN1, WDR43, KNTC1, FZD5, CRLF1, CRY1, CCBE1, HDAC1, TRIT1, YBEY, TRPC6, KYNU, SLITRK3, VGLL2, DIXDC1, TCF7L2, ZNF566, UBE2D1, LCT, ARCN1, AKR1C4,
LZTR1, GPR151, IGSF23, BOD1L1, U2SURP, FAM161B, TSPAN32, DCTN2, C19orf18, IPPK, PRKG2, CPD, SLC66A2, C19orf38, STX5, NCAPD3, MMP10, PIAS2, REV1, CCDC85A, NTNG1, TDO2, EPHA7, WAC, BTBD16,
WFIKKN1, SNX15, AMTN, VPS45, SLC44A5, TSPOAP1, TCP11L2, METTL5, RAMP3, DGKA, SF3A3, KLF13, DSP, CARMIL1, CTNND1, CHFR, ZDHHC22, ADRA2B, SPACA7, NPR2, GRID2IP, RNF169, GABRA4, SENP2, CENPI,
TANC1, PROX1, TIAL1, TTC19, CDH19, MED25, NUP37, SLC25A51, CNOT10, DHX32, F2RL2, ACOT13, ADGRF5, SUPV3L1, EPHA1, GLRX2, SPICE1, GCDH, SLC41A2, ADARB1, PYGL, IFT20, SHISA9, EMG1, AGFG1,
NT5DC3, NTF3, MCM4, NECAP2, TTC13, POPDC2, TNFRSF18, BOK, KRT15, ZPLD1, SPAG4, SHPRH, TMPRSS3, OR52B2, SLC7A14, EPHA2, NOXRED1, MSH5, ZSWIM4, GALNT17, CCDC136, EDEM2, PROS1, C16orf96, PLK5,
LRFN5, MED12L, GCKR, EIF3H, GTPBP10, GPR12, AGXT2, ARAP3, SIPA1L3, MTR, TMEM150A, ADAMDEC1, WDR91, SMARCD2, FCER1A, SCN2B, SLC24A3, PPFIA2, CDC40, IRAG1, ODF1, OR1I1, SP1, LRRTM1, NSMCE2,
TAFA4, CEL, SYS1, NOL4L, TTLL6, LHFPL2, ZMYND19, TNFAIP6, HTR4, IFT57, POU5F1, CHML, ZMAT4, IFITM5, FOXO1, SLC4A7, KLHL11, FAM110B, OR4Q3, CXCL6, GID4, CD93, KATNA1, ARL5C, MB21D2,
ST6GALNAC3, STXBP6, USP13, TTC36, SEPTIN10, SAMD5, PLEKHG1, NARF, NEIL1, CACNA1C, MEIOB, RWDD3, SNTB2, BRPF1, RBM15, PRDM5, DDX4, LRP2, PTPN3, DOCK11, CAPN13, RNF141, SCUBE2, KCNC2

Low expression (183):
SLC25A31, ANXA4, FAM76B, COX4I2, CFAP58, FGF6, NR2F2, TADA2A, ART3, SYNC, ADAM11, CCDC54, CYP2U1, ZDHHC19, ALDH1L2, SLC51A, TRARG1, ZNF208, PDIA3, ZSWIM3, PIK3C2A, TAS2R13, GSTA3, GP6, LYZL4,
TFF3, GPRIN2, ABCB4, AKR1C3, TMEM117, MMP11, EPX, CYTH4, ANKRD29, POLH, FRG1, FGF4, SLC45A2, HOXA6, GUCY2C, L3HYPDH, RAB22A, CCDC83, AP3S2, ITGAD, CCDC42, CFAP68, KRT84, FOXD3, CCT6B,
DHH, IBSP, SLC35F6, ZCCHC4, ZNF518A, ARHGAP26, DMP1, NPFF, ING5, RPP21, DENND3, BOC, AGRP, CBLC, PLET1, CCT8L2, EXOSC6, BTK, TRMT9B, FFAR4, GCNT1, CCDC122, ZNF688, SKAP1, EPB41L5,
CLCC1, REX1BD, VANGL2, SLC5A11, CNTLN, SMPX, C1orf56, ETNK2, C1orf115, MAPK12, SEMA3A, CYB5R1, RPN1, CRIPTO, ZCWPW2, PIGK, PRKAB1, NBEAL2, NIPBL, AOX1, TNFRSF11B, PGD, ALPG, ZNF618, RAB2B,
SDF2L1, BCR, MAGEB5, TRIM50, EPB42, B3GNT7, TMPRSS5, PON3, ZDHHC2, TENT5D, GJD4, GPR87, PID1, GHRH, TLX2, ALKBH1, CREB3L3, HMOX1, CCL22, NAALAD2, DBT, PILRB, CEBPE, POU2AF3, OAS1,
HSD17B14, ADH1C, ANKK1, SNX5, TMC2, RPAP1, AFF1, MSH4, CCL1, TMEM69, NUAK1, UBL5, ATAD2B, TBL1X, CLHC1, CFAP65, TEX22, CCKBR, INSRR, COL7A1, CLU, CLYBL, GNG13, MS4A6A, CA13,
LRRC72, LAIR1, TMEM255B, NOP9, GARIN2, PCSK9, C1GALT1, FANCG, CWC15, CHST4, CFAP206, CD207, COL6A1, FOXA3, ESS2, C1orf74, SMC1B, TSR3, SPMIP3, CD19, ABCC6, USP43, NRAS, ERAS, TAS2R46,
PPP2R1B, ELOC, SUSD3, SLC33A1, LAT2, MYOZ1, CDKL4, ASB9

Set: mantle zone of PcPL
